Organism: Homo sapiens
Source: Enrichr library DisGeNET
Set type: genes associated with a disease
Resource: https://www.disgenet.org

Genes (41):
- ACHE (acetylcholinesterase (Yt blood group))
- AKAP5 (A-kinase anchoring protein 5)
- APP (amyloid beta precursor protein)
- AVP (arginine vasopressin)
- BCL2 (BCL2 apoptosis regulator)
- CHRM1 (cholinergic receptor muscarinic 1)
- CHRNA7 (cholinergic receptor nicotinic alpha 7 subunit)
- COMT (catechol-O-methyltransferase)
- DRD2 (dopamine receptor D2)
- GABRA5 (gamma-aminobutyric acid type A receptor subunit alpha5)
- GIT1 (GIT ArfGAP 1)
- GRPR (gastrin releasing peptide receptor)
- HLA-DPB1 (major histocompatibility complex, class II, DP beta 1)
- HRH3 (histamine receptor H3)
- HTR1A (5-hydroxytryptamine receptor 1A)
- HTR6 (5-hydroxytryptamine receptor 6)
- HTR7 (5-hydroxytryptamine receptor 7)
- IGF2 (insulin like growth factor 2)
- IL1B (interleukin 1 beta)
- INS (insulin)
- KL (klotho)
- LNPEP (leucyl and cystinyl aminopeptidase)
- MAGI2 (membrane associated guanylate kinase, WW and PDZ domain containing 2)
- MAPT (microtubule associated protein tau)
- MDK (midkine)
- MIF (macrophage migration inhibitory factor)
- NPY (neuropeptide Y)
- NQO2 (N-ribosyldihydronicotinamide:quinone dehydrogenase 2)
- PNOC (prepronociceptin)
- PRKN (parkin RBR E3 ubiquitin protein ligase)
- PSEN1 (presenilin 1)
- REL (REL proto-oncogene, NF-kB subunit)
- SIGMAR1 (sigma receptor chaperone 1)
- SLC17A6 (solute carrier family 17 member 6)
- SLC17A7 (solute carrier family 17 member 7)
- SLC6A3 (solute carrier family 6 member 3)
- SLC6A4 (solute carrier family 6 member 4)
- SPHK2 (sphingosine kinase 2)
- STAT3 (signal transducer and activator of transcription 3)
- SYP (synaptophysin)
- VEGFA (vascular endothelial growth factor A)

Gene list: Memory Disorder, Spatial
